tube development
Xenopus tropicalis, Gene Ontology annotations

The process whose specific outcome is the progression of a tube over time, from its initial formation to a mature structure. Epithelial and endothelial tubes transport gases, liquids and cells from one site to another and form the basic structure of many organs and tissues including lung and trachea, kidney, the mammary gland, the vascular system and the gastrointestinal and urinary-genital tracts.

Identifier: GO:0035295
Parent terms: is a anatomical structure development; part of multicellular organism development
Child terms with annotated genes: neural tube development (19); respiratory tube development (3); embryonic heart tube development (7); tube morphogenesis (95); digestive tract development (8); semicircular canal development (1); renal tubule development (8); otic vesicle development (1); collecting duct development (1); mesonephric tubule development (2)
Aspect: biological process
Evidence codes: IEA electronic annotation

Genes annotated directly: acts upstream of or within, IEA (4):
plxna1, prox1, sall1, shh

Further genes annotated to more specific terms (109):
ackr3 acvrl1 adgra2 aga amot amotl1 amotl2 angpt1 angpt2 aplnr apold1 bcor bmp4 bmpr2 c1galt1 calhm4 ccbe1 ccdc40 ccm2 cdk2ap2 cdx1 cdx2 cdx4 cemip2 ctnnd1
dll3 dvl2 e2f7 e2f8 efnb2 epas1 esm1 fgfr2 flt4 foxb1 foxf1 foxn4 fuz fzd6 fzd8 grhl2 hes4 hes7 hey1 hhex hpse hspg2 id2 irx1 itga2b
itga5 itgav jag1 kdr kdrl kif26b lama1 lama5 LOC100485879 LOC100486030 LOC100486174 LOC100486323 LOC101731483 LOC108648942 loxl2 mecr meis1 nipbl nr6a1 nrp1 nrp2 osr1 pdcl3 pdgfa pdgfb
pdgfrb phactr4 pknox1 plekhg5 pnhd prcp ptprb ramp2 rasip1 reck rfx2 rnf213 rnf213.2 scg2 sdccag8 setdb2 skida1 slc39a12 sox17a sox18 sox9 sparc srf tbx4 tcf21
tek tfap2b vangl2 vasp vegfa vegfb vegfd wt1 XB5871033
